Organism: Caenorhabditis elegans
Source: Alliance of Genome Resources disease annotations
Evidence codes: IEA electronic annotation

Associated genes (1):
- kel-20 (BTB domain-containing protein): implicated via orthology, IEA based on KLHL20 (Hsa)

Disease: neurodevelopmental disorder with early-onset seizures, facial dysmorphism, and behavioral abnormalities
An autosomal dominant intellectual developmental disorder characterized by mildly to severely impaired intellectual development, febrile seizures or epilepsy, facial dysmorphism, and behavioral abnormalities that has material basis in heterozygous mutation in the KLHL20 gene on chromosome 1q25.
Identifier: DOID:0070713
Synonyms: NEDSZFB
Parent terms: is a autosomal dominant intellectual developmental disorder
